# XRN2

Organism: Homo sapiens
Source: Harmonizome dataset ChEA Transcription Factor Targets
Set type: transcription factor
Association: target gene-transcription factor associations from low-throughput or high-throughput transcription factor functional studies
Measurement: association by data aggregation

5'-3' exoribonuclease 2. This gene shares similarity with the mouse Dhm1 and the yeast dhp1 gene. The yeast gene is involved in homologous recombination and RNA metabolism, such as RNA synthesis and RNA trafficking. Complementation studies show that Dhm1 has a similar function in mouse as dhp1. The function of the human gene has not yet been determined. Transcript variants encoding different isoforms have been noted for this gene; however, their full-length nature is not known. [provided by RefSeq, Jul 2008] (NCBI Entrez Gene Database, 22803)

Genes (1524):
AAAS, AASDH, ABCB6, ABCF3, ABHD10, ABHD11, ACAA1, ACADSB, ACAT1, ACBD3, ACHE, ACIN1, ACOX3, ACTB, ACTG1, ACTN1, ACTR1A, ACTR3, ADAMTS1, ADAR, ADAT2, ADCK2, ADGRV1, ADM, AFMID,
AGAP3, AGBL4, AGBL5, AGER, AGK, AGPAT1, AIF1L, AIRIM, AKAP8, AKAP8L, AKIRIN2, ALDH16A1, ALDH7A1, ALKBH6, ALKBH7, AMD1, ANAPC2, ANKHD1, ANKMY2, ANKRD13C, ANKRD13C-DT, ANKRD34A, ANLN, AP2B1, AP2M1,
AP3B1, AP3M2, AP5M1, APH1A, API5, APPBP2, APRT, APTX, ARCN1, ARF4, ARFIP1, ARHGDIA, ARID4A, ARIH1, ARL15, ARL17A, ARL17B, ARL3, ARL6IP1, ARL6IP6, ARMC1, ARPC1A, ARRDC1-AS1, ARRDC4, ARV1,
ASCC2, ASIC1, ASNSD1, ATF1, ATF4, ATG4C, ATG5, ATG9A, ATM, ATN1, ATOSB, ATP5F1B, ATP5MGL, ATP5PF, ATP6V1G2, ATXN2L, ATXN7L2, AUNIP, AXL, B2M, B3GALT4, B3GALT6, B3GNT1, B4GALT3, BABAM1,
BANF1, BATF3, BCL7A, BCL9, BCLAF1, BEND5, BEST4, BICD1, BICDL3P, BIRC5, BKGD, BLOC1S4, BLOC1S5, BMERB1, BMS1, BOD1, BORCS6, BPNT1, BRAF, BRD2, BRD8, BRF2, BRK1, BRMS1, BSDC1,
BSG, BTBD10, BTD, BTG1, BUB1, BUD23, BZW2, C10orf55, C11orf71, C12orf57, C18ORF21, C18orf32, C19orf48P, C19orf53, C1D, C1orf52, C1orf74, C2CD3, C5orf22, C5orf24, C8orf58, CABLES1, CABYR, CALM1, CALM2,
CALM3, CALR, CAMKMT, CAPN7, CAPRIN1, CARNS1, CBFA2T2, CBS, CBX6, CCAR2, CCDC12, CCDC134, CCDC142, CCDC174, CCDC47, CCDC51, CCDC77, CCDC80, CCDC9, CCDC90B, CCDC97, CCNC, CCND1, CCND2, CCNL1,
CCNT1, CCNT2, CCT2, CCT4, CCT6A, CCT6B, CCT7, CD151, CD2BP2, CD4, CD55, CD59, CD68, CD81, CDC123, CDC20, CDC37, CDC37L1, CDC42EP1, CDC6, CDC7, CDCA8, CDIPT, CDK12, CDK16,
CDK2AP2, CDK4, CDNF, CEBPA, CENPA, CENPH, CENPP, CENPU, CEP70, CEP89, CEP97, CES2, CETN3, CFAP141, CFAP144, CFAP20, CFAP418, CFL1P1, CHAC2, CHCHD2, CHD6, CHMP2A, CHST12, CHST8, CHTOP,
CHUK, CHURC1, CIAPIN1, CIDECP1, CIMIP2A, CIMIP6, CIRBP, CITED2, CKB, CKS2, CLASP1, CLCN5, CLIP3, CLK2, CLP1, CLSPN, CLTC, CMC1, CMSS1, CNBP, CNOT1, CNPY2, COA6, COA7, COG4,
COL25A1, COL6A4P1, COPA, COPB1, COPS4, COQ4, COQ7, COQ8A, COQ9, COX11, COX18, COX20, COX7A2L, CPVL, CRAT, CREBL2, CRTC2, CSDE1, CSNK1A1, CSNK1D, CSNK1G3, CTH, CTXN1, CWC25, CXCL16,
CYB5B, CYB5R3, CYB5R4, CYB5R5, CYC1, CYCS, CYP51A1, DACH1, DALRD3, DBF4, DBN1, DBT, DCAF6, DCAF7, DCUN1D5, DDA1, DDHD2, DDIT3, DDIT4, DDRGK1, DDTL, DDX19A, DDX25, DDX27, DDX39A,
DDX3X, DDX41, DDX46, DDX5, DEAF1, DEDD, DEPP1, DESI1, DGCR8, DHDDS, DIRAS1, DIS3, DIXDC1, DLG4, DLX2, DMAC1, DMAP1, DMTF1, DMWD, DNAJB4, DNAJC14, DNAJC30, DNAJC9, DNASE1L1, DNASE1L2,
DNM2, DNTTIP1, DNTTIP2, DOC2A, DOCK3, DOLPP1, DPAGT1, DPP9, DPY30, DR1, DRD4, DROSHA, DSE, DTNA, DUSP1, DVL2, DYNC2H1, DZIP1L, E2F1, E4F1, ECD, ECHDC1, EDC4, EDRF1, EED,
EEF1A1, EEF1AKMT3, EEF2, EFNA1, EGLN3, EHMT1, EIF1, EIF1AD, EIF1B, EIF2AK3, EIF3E, EIF4A1, EIF4A2, EIF4A3, EIF4B, EIF4EBP3, EIF4G1, EIF4G2, EIF5A, ELAVL2, ELMOD3, ELP2, ELP3, EMC3, EMC9,
EME1, EMSY, ENSA, ENTREP3, EPCIP-AS1, EPHA7, EPN1, EPRS1, ERBB3, ERCC6L2, ERCC6L2-AS1, ERLIN1, ESCO1, ESYT1, EVI5L, EXO1, EXOC5, EXOSC2, EZR, FAAP24, FAM114A2, FAM131A, FAM135A, FAM149B1, FAM193B,
FAM204A, FAM216A, FAM217B, FAM27B, FANCD2, FANCE, FAR1, FARSB, FASN, FASTKD2, FAU, FBL, FBXO24, FBXO42, FBXO5, FBXW9, FDPS, FDX2, FEM1B, FGFR3, FH, FHIP1A, FHIP1B, FKBP10, FKBP14,
FKBP3, FLAD1, FLOT1, FLT3LG, FLVCR1, FLVCR1-DT, FMC1, FNBP4, FOXC1, FOXF2, FOXJ3, FOXP2, FPGT, FSCN1, FTH1, FUBP1, FUS, FUT6, G3BP1, GABARAPL1, GABPA, GADD45A, GADD45B, GALT, GAMT,
GANAB, GAPDH, GART, GAS5, GATA2, GATAD2B, GATC, GBA1, GBA1LP, GBF1, GBX1, GCH1, GGCX, GIPR, GLCE, GLI4, GLOD4, GLUL, GNAS, GNG12, GNL2, GNRHR2, GOLGA3, GON4L, GOT1,
GPATCH3, GPATCH8, GPHN, GPHRA, GPHRB, GPN3, GPR162, GPR63, GPR84, GPS2, GREM2, GRINA, GRK6, GRPEL1, GRPEL2, GSTA4, GTF2A1, GTF2IRD2B, GTPBP1, GTPBP10, GTPBP8, GUSBP2, GYS1, H1-10, H2AP,
H2AX, H2AZ1, H2AZ2, H3-3B, H6PD, HACL1, HAT1, HBQ1, HCFC1R1, HDGF, HES1, HES5, HES7, HEY1, HIGD2A, HINT3, HIPK1, HLA-E, HMBOX1, HMBS, HMCN1, HMGA1, HMGCS1, HMMR, HNRNPA1,
HNRNPA1P6, HNRNPA2B1, HNRNPAB, HNRNPC, HNRNPH3, HNRNPK, HNRNPR, HNRNPU, HNRNPUL1, HOXA9, HOXB3, HOXB5, HSP90AB1, HSP90B1, HSPA14, HSPA1B, HSPA4, HSPA4L, HSPBP1, IARS1, ID1, ID2, ID3, ID4, IDE,
IDH3B, IDI1, IER2, IFFO1, IFNAR1, IFT46, IFT80, IK, IKZF5, IL11RA, IL4I1, ILF2, ILF3, ILK, IMP3, IMPDH2, INAFM1, INPP5B, INSIG1, INTS5, INTS6, INTS9, IP6K2, IQCC, IQCF2,
IRF2BP1, ISG20L2, ISY1, ITFG2, ITGA7, ITGAD, ITGB1BP2, ITPR1, JMJD4, JMJD6, JMJD8, JPT1, JPX, JTB, JUN, KANK3, KANSL2, KANSL3, KARS1, KAT6B, KBTBD4, KCNH6, KCNJ2, KCNN3, KCNQ1OT1,
KCTD13, KCTD20, KCTD7, KDM1A, KDM5A, KDM6A, KHDC4, KHDRBS1, KIAA0319L, KIAA2013, KIF11, KIF20A, KIF20B, KIF27, KLC2, KLF10, KLHL20, KLHL8, KPNA5, KPNA6, KPNB1, KRTCAP2, LAMTOR4, LARP7, LENG9,
LETM1, LGALS2, LIAS, LIN28A, LINC01547, LLPH, LMF2, LPIN1, LRATD2, LRCH4, LRIG2, LRP10, LRPPRC, LRRC46, LRRC47, LRRC75A, LRRC8E, LRRIQ3, LRSAM1, LSG1, LTAP1, LTN1, LTV1, LUC7L2, LY6S-AS1,
LYPLA2, LYPLAL1, LYRM2, LZTR1, MAD1L1, MAF1, MAFB, MAG, MAGEA11, MAGOH, MALAT1, MANF, MAP2K1, MAP2K7, MAP3K7, MAPK14, MAPK15, MAPK8IP3, MARCHF3, MARCKSL1, MARF1, MAT2A, MATCAP2, MAZ, MCM7,
MCM8, MDC1, MDH1, MDH1B, MED11, MED16, MED17, MED22, MED26, MED29, MEF2A, MEI1, MEPCE, METTL13, METTL14, METTL16, METTL23, METTL25B, METTL3, MFAP3, MFN1, MFSD11, MIB2, MID1, MID1IP1,
MIEF1, MIER3, MKKS, MKNK2, MKRN1, MKRN2, MLST8, MORC3, MOSPD1, MPV17L2, MRFAP1, MRI1, MRM2, MRM3, MRPL1, MRPL10, MRPL16, MRPL20, MRPL24, MRPL27, MRPL34, MRPL35, MRPL37, MRPL39, MRPL53,
MRPL55, MRPS14, MRPS16, MRPS18B, MRPS21, MRPS25, MRPS33, MRPS7, MSTO2P, MTA1, MTA2, MTCL2, MTF1, MTF2, MTFR2, MTG2, MTHFD1, MTHFD1L, MTIF2, MTOR, MTRES1, MXRA8, MYBBP1A, MYC, MYCBP2,
MYL5, MYL6, MYL6B, MYOM2, NABP1, NAGK, NAGPA, NAIF1, NASP, NAT10, NBPF3, NCAM1, NCAPH2, NCBP2, NCDN, NCEH1, NCKIPSD, NCSTN, NDE1, NDEL1, NDUFA11, NDUFA2, NDUFA7, NDUFB11, NDUFB2,
NDUFB6, NDUFC2, NDUFS3, NDUFS5, NDUFS7, NEAT1, NECAB3, NECAP2, NECTIN2, NEU1, NEURL4, NFKBID, NFXL1, NFYB, NFYC, NKAPD1, NKIRAS1, NKTR, NME1, NME2, NOC2L, NOG, NOL8, NOL9, NONO,
NOP56, NOP58, NOSIP, NPAS1, NPAT, NPHP4, NPM1, NR2F1, NRARP, NRAS, NRDC, NRTN, NSRP1, NT5C3B, NT5DC1, NTMT1, NUB1, NUCLEOLIN, NUDCD2, NUDCD3, NUDT12, NUDT4, NUDT4B, NUDT5, NUF2,
NUFIP2, NUP107, NUP133, NUP153, NUP155, NUP205, NUP210L, NUP214, NUP43, NUP62, NUP93, NUTF2, NVL, NXF1, OAT, OAZ1, ODAD4, OFD1, ORC1, ORC3, ORC5, ORMDL2, OSBP, OXSR1, P3H4,
P4HB, P4HTM, PA2G4, PABPC1, PABPN1, PAF1, PAIP2B, PAN2, PAQR7, PARK7, PARPBP, PAXBP1, PCBP1, PCDH7, PCDH9, PDE12, PDE6D, PDSS2, PDXDC1, PDXDC2P-NPIPB14P, PDXP, PEAK3, PER1, PERP, PES1,
PEX11G, PEX13, PEX3, PEX39, PFKL, PFN1, PGK1, PGM3, PHACTR4, PHETA1, PHF23, PHIP, PHKG2, PHLDB2, PIBF1, PIDD1, PIGL, PIGQ, PIGS, PIH1D1, PIH1D2, PIK3R2, PIK3R3, PILRB, PIP4P1,
PITHD1, PKIB, PKM, PLCB3, PLCXD2, PLEKHM1P1, PLK1, PLS1, PMAIP1, PMF1, PNP, PNPLA2, PNPO, PNRC1, PNRC2, POF1B, POLDIP3, POLG2, POLH, POLM, POLR1A, POLR2A, POLR2C, POLR2G, POLR2H,
POLR2J2, POLR2K, POLR2L, POLR3A, POLR3D, POLR3GL, POLR3H, POR, POU2F1, PPCDC, PPDPF, PPIA, PPIG, PPIL4, PPME1, PPOX, PPP1R10, PPP1R15A, PPP1R35, PPP1R3D, PPP1R9B, PPP2R5A, PPP4R3B, PPP6C, PRCC,
PRDX1, PREPL, PRICKLE4, PRMT5, PRMT7, PRMT9, PROSER3, PRPF19, PRPF31, PRPF38A, PRPF40A, PRPF40B, PRPF8, PRPH, PRR11, PRR14, PRR7, PRRC2C, PRRT2, PSG4, PSMA3-AS1, PSMA6, PSMB2, PSMB4, PSME1,
PSME2, PSPN, PTBP1, PTCD3, PTCH2, PTGES3, PTMA, PTPA, PUF60, PUM1, PXMP4, PXT1, PYCR3, QKI, QRICH1, R3HDM4, RAB11A, RAB11B, RAB11FIP1, RAB11FIP3, RAB1B, RAB26, RAB2B, RAB3A, RAB5B,
RABGGTB, RACK1, RAD51C, RAD54L, RAN, RARS2, RASSF1, RAVER1, RBBP5, RBBP7, RBBP8, RBM10, RBM14, RBM15, RBM34, RBM39, RBM42, RBM7, RBM8A, RBMX, RCC1, RCOR1, RCOR3, RDM1, RECQL4,
RELA, RETSAT, RFWD3, RFX1, RGS16, RGS2, RHOB, RILP, RIPPLY2, RIT1, RLF, RMI1, RND1, RND3, RNF103, RNF125, RNF128, RNF139, RNF19B, RNF40, RNF41, RNF5, RNF5P1, RNU11, RNU12,
RNU4ATAC, RPF1, RPF2, RPL10, RPL10A, RPL11, RPL12, RPL13, RPL13A, RPL13AP5, RPL14, RPL15, RPL17, RPL18, RPL19, RPL22, RPL22L1, RPL23, RPL23A, RPL24, RPL26, RPL27, RPL27A, RPL28, RPL29,
RPL3, RPL31, RPL32, RPL35, RPL35A, RPL36, RPL37, RPL37A, RPL38, RPL4, RPL41, RPL5, RPL6, RPL7A, RPL7L1, RPL8, RPL9, RPLP0, RPLP2, RPP14, RPS10, RPS12, RPS14, RPS15A, RPS17,
RPS18, RPS19, RPS2, RPS20, RPS21, RPS24, RPS26, RPS27, RPS28, RPS29, RPS4X, RPS5, RPS6, RPS6KA4, RPS6KB2, RPS7, RPS8, RPS9, RPSA, RRP15, RSPH14, RSPH3, RSPH6A, RSRP1, RTL8C,
RTN3, RWDD2A, RWDD2B, S100A1, S100A13, SACK1H, SARAF, SARNP, SARS1, SAT1, SAV1, SCAMP3, SCAMP5, SCARNA14, SCARNA2, SCARNA4, SDCCAG8, SDE2, SDHC, SEC22B, SEC61G, SELENOI, SENP3, SENP5, SEPHS2,
SERF2, SERINC1, SERINC4, SERPINF1, SESN2, SET, SETD5, SEZ6, SF1, SF3A3, SF3B1, SF3B3, SF3B5, SFN, SFPQ, SFXN2, SGF29, SGO2, SH2B1, SH2D3C, SH3BP1, SH3RF2, SHARPIN, SHFL, SIGMAR1,
SIPA1, SIRT1, SKA2, SLC16A1, SLC19A2, SLC1A3, SLC1A5, SLC25A1, SLC25A10, SLC25A33, SLC25A39, SLC25A40, SLC25A41, SLC25A44, SLC29A2, SLC30A6, SLC35D4, SLC35E1, SLC35G6, SLC38A2, SLC39A1, SLC39A8, SLC3A2, SLC44A4, SLC50A1,
SLC68A1, SLC7A5P1, SLC7A6OS, SLC9A1, SLC9A8, SLFN11, SLFNL1, SLX1A, SLX1B, SLX9, SMAD6, SMARCA5, SMARCD1, SMC2, SMC4, SMG5, SMIM14, SMIM15, SNAI1, SNAPC5, SNF8, SNHG1, SNHG12, SNHG15, SNHG29,
SNHG3, SNHG5, SNHG7, SNORD139, SNORD58C, SNRNP40, SNRPB, SNRPD2, SNX5, SOD1, SON, SOX21, SOX4, SP1, SP2, SPAST, SPATA2L, SPG7, SPRYD3, SPTAN1, SPTY2D1, SREBF2, SRPK1, SRRM1, SRSF10,
SRSF2, SRSF3, SRSF5, SRSF7, SRSF9, SS18L1, SSBP1, SSNA1, SSR2, SSU72, ST8SIA4, STAC3, STAT3, STIP1, STMP1, STN1, STOML2, STRADA, STUB1, STX16, STX4, STX5, STXBP4, SULT1A3, SULT1A4,
SUMF2, SUMO2, SUMO3, SUOX, SUPV3L1, SURF6, SUZ12, SWSAP1, SYAP1, SYCE2, SYPL2, TAB1, TACO1, TAF10, TAF11, TAF13, TAF1D, TAGLN2, TAOK1, TARBP2, TARS2, TASOR2, TBC1D10B, TBC1D32, TBCE,
TBX3, TDRKH, TERF2IP, TET1, TEX2, TFPT, TFRC, TGOLN2, THADA, THAP7, THAP9, THBS3, THOC6, THPO, TIAL1, TIGD4, TIGD5, TIMM44, TIPIN, TK1, TLE4, TM7SF2, TMA7, TMBIM1, TMBIM6,
TMCO6, TMEM109, TMEM129, TMEM132A, TMEM140, TMEM167B, TMEM18, TMEM248, TMEM253, TMEM79, TMEM86B, TMSB10, TMT1B, TNFRSF10D, TNFRSF12A, TNKS2, TNNI3K, TNPO2, TNRC6B, TOB2, TOMM20, TOMM40, TOMM40L, TOMM6, TONSL,
TOR2A, TPI1, TPP1, TPRKB, TPRN, TRA2A, TRABD, TRAF3IP3, TRAF7, TRAFD1, TRAPPC2, TRDMT1, TRIAP1, TRIM33, TRIM41, TRIM52, TRMO, TRMT10C, TRMT2A, TRMT6, TRPC1, TRPV2, TRUB2, TSC22D3, TSEN2,
TSFM, TSPAN4, TSPYL1, TSPYL4, TTC13, TTF2, TTI2, TTPAL, TUBA1A, TUBA1B, TUBA1C, TUBB, TUBB4B, TUBG2, TUSC2, TUT1, TXLNA, TXN, TXN2, TXNDC9, TYK2, TYSND1, TYW1B, U2AF2, UBAP1,
UBAP2L, UBB, UBC, UBE2A, UBE2C, UBE2D2, UBE2L3, UBE2M, UBE2S, UBE2T, UBE2Z, UBE4B, UBQLN1, UFSP1, UGGT1, UGP2, UNC119, UPK3BL1, UQCRQ, USP16, USP21, USP37, USPL1, UTP11, VAMP1,
VAMP2, VAT1, VCF2, VHL, VMA22, VPS25, VPS26C, VPS28, VPS33A, VPS37C, VPS52, VPS72, WARS2, WASHC4, WASL, WBP1L, WDCP, WDPCP, WDR1, WDR24, WDR36, WDR46, WDR48, WDR55, WDR6,
WDR89, WIZ, WSB1, WTAP, WWP1, XIST, XPO1, XPO5, XRCC6, XYLB, YBX1, YDJC, YIF1A, YJU2, YWHAE, YWHAQ, ZBTB3, ZBTB37, ZBTB4, ZBTB8B, ZC3H10, ZC3H15, ZCCHC17, ZCCHC8, ZCWPW1,
ZEB2, ZFAND2A, ZFAS1, ZFP36L2, ZGRF1, ZKSCAN8, ZMPSTE24, ZMYND8, ZNF143, ZNF18, ZNF195, ZNF205, ZNF207, ZNF25, ZNF271P, ZNF280C, ZNF286A, ZNF292, ZNF34, ZNF391, ZNF397, ZNF398, ZNF425, ZNF460, ZNF562,
ZNF579, ZNF593, ZNF629, ZNF653, ZNF687, ZNF688, ZNF689, ZNF703, ZNF711, ZNF764, ZNF767P, ZNF77, ZNF775, ZNF786, ZNF79, ZNF823, ZNF830, ZNFX1, ZNHIT2, ZNRD2, ZRANB2, ZSCAN12, ZSCAN21, ZSCAN30

Link: http://www.ncbi.nlm.nih.gov/gene/22803
